Organism: Homo sapiens
Source: Enrichr library CellMarker 2024
Set type: marker genes of a cell type
Resource: http://bio-bigdata.hrbmu.edu.cn/CellMarker/

Genes (24):
- ADGRG1 (adhesion G protein-coupled receptor G1)
- ASCL1 (achaete-scute family bHLH transcription factor 1)
- BMI1 (BMI1 proto-oncogene, polycomb ring finger)
- CD24 (CD24 molecule)
- CD44 (CD44 molecule (IN blood group))
- CD81 (CD81 molecule)
- CXCR4 (C-X-C motif chemokine receptor 4)
- DCX (doublecortin)
- HES5 (hes family bHLH transcription factor 5)
- ID1 (inhibitor of DNA binding 1)
- ITGA6 (integrin subunit alpha 6)
- ITGB1 (integrin subunit beta 1)
- MAPT (microtubule associated protein tau)
- MCAM (melanoma cell adhesion molecule)
- NES (nestin)
- NGFR (nerve growth factor receptor)
- NOTCH1 (notch receptor 1)
- PAX6 (paired box 6)
- PROM1 (prominin 1)
- SLITRK6 (SLIT and NTRK like family member 6)
- SOX1 (SRY-box transcription factor 1)
- SOX2 (SRY-box transcription factor 2)
- SOX9 (SRY-box transcription factor 9)
- VIM (vimentin)

Gene set: Neural Stem Cell Brain Human
